# PMC3873730 F3

Organism: Homo sapiens
Source: Enrichr library PFOCR Pathways 2023
Set type: genes read from a pathway figure of a published paper
Resource: https://pfocr.wikipathways.org/

Genes (65):
ABTB2, ACTG2, ARHGAP15, BID, BUB1, CCN1, CCN2, CD8A, CDC20, CDC25C, CDCA2, CDK1, CENPE, CEP55, CKAP2, CKS2, CLEC3A, COL11A2, COL27A1, COL9A2, DBNDD1, E2F2, EGR3, EXO1, FGF18,
FGF2, FGFR3, FGL2, FGR, FZD9, GDNF, GGH, GMFG, GMFG-PS, HCK, ID2, LIPA, LYL1, MAL, MMP1, MMP13, MMP1A, MMP7, MRTFA, NEBL, NGF, NOTCH1, PCNA, PLK4, POLE2,
POMC, PRC1, RAC2, RACGAP1, RPL14, S100A1, SKA3, SOX9, TACC3, TGM2, TIRAP, TOP2A, TTK, UBB, UBE2C

Study: PMC3873730
